Organism: Sus scrofa
Source: Gene Ontology annotations
Aspect: cellular component
Evidence codes: IBA biological aspect of ancestor; IEA electronic annotation; ISS sequence or structural similarity

Genes annotated directly (12):
- EXOC7 (exocyst complex component 7): is active in, IEA
- AURKA (aurora kinase A): located in, ISS
- TTLL4 (tubulin tyrosine ligase like 4): is active in, IBA; IEA
- GLE1 (GLE1 RNA export mediator): part of, IEA
- MARK4 (microtubule affinity regulating kinase 4): part of, IEA
- GAS2L2 (growth arrest specific 2 like 2): colocalizes with, IEA
- PRKCA (protein kinase C alpha): is active in, IEA
- CSNK1A1 (casein kinase 1 alpha 1): located in, ISS
- IFT81 (intraflagellar transport 81): is active in, IBA | part of, IEA
- TTLL9 (tubulin tyrosine ligase like 9): is active in, IBA; IEA
- TTLL1 (TTL family tubulin polyglutamylase complex subunit L1): is active in, IBA; IEA
- TTLL6 (tubulin tyrosine ligase like 6): is active in, IBA; IEA | located in, IEA

Genes annotated directly: located in, IEA (102):
KIF20B, CFAP410, WDR90, FAM161A, CAMSAP2, SCLT1, DLG5, PSMB4, TBC1D7, RABEP2, SPICE1, WDR35, FAM184A, TUBG2, CEP250, RPGRIP1L, SPACA9, GLI2, CCDC81, TBC1D30, CCDC88A, CPAP, MPHOSPH9, CKAP2, DAAM1,
CDK2, CEP131, PKHD1, IFT74, AGBL2, B9D1, WDR11, CDK10, SPAG5, STIL, IQCB1, ENKD1, PTPN23, BBS5, ERC1, DRC2, CETN2, DRC10, SDCCAG8, DCTN1, JADE1, CROCC, CEP43, ALMS1, B9D2,
CSNK1D, CCDC66, CEP350, CCDC146, MAP2K1, C2CD3, CCDC178, USH1G, ALPK1, INTU, DISC1, RAB8A, CEP170, NME7, LRRC45, WHRN, CDKL5, NME3, CETN3, CNTROB, RP2, LUZP1, ARHGAP35, CEP89, CDK5RAP2,
KATNIP, IFT122, MAPK15, CDC45, TEX12, IFT52, EFHC2, CETN4, EVC, HDAC6, CCDC170, CEP192, DYNC2I2, BBIP1, WRAP73, CIMIP2A, MKS1, CEP152, PKD2, MAP4, NIN, CFAP90, CEP44, EZR, ARL2BP,
IFT57, MKKS

Genes annotated directly: is active in, IBA (18):
- CEP20 (centrosomal protein 20)
- I3LQX1
- SPATA7 (spermatogenesis associated 7)
- DRC4 (dynein regulatory complex subunit 4)
- A0A286ZSU5
- TTLL7 (tubulin tyrosine ligase like 7)
- CIMAP3 (ciliary microtubule associated protein 3)
- LOC100523736 (ciliary microtubule-associated protein 3)
- KNCN (kinocilin)
- TTLL11 (tubulin tyrosine ligase like 11)
- KIAA0586 (KIAA0586)
- CFAP126 (cilia and flagella associated protein 126)
- RILP (Rab interacting lysosomal protein)
- LOC102166225 (nephrocystin-4)
- TTLL5 (tubulin tyrosine ligase like 5)
- A0A286ZKY5
- FBXW8 (F-box and WD repeat domain containing 8)
- IFT172 (intraflagellar transport 172)

Genes annotated directly: is active in, IBA | located in, IEA (38):
- ARMC9 (armadillo repeat containing 9)
- BBS2 (Bardet-Biedl syndrome 2)
- BBS7 (Bardet-Biedl syndrome 7)
- CCDC61 (coiled-coil domain containing 61)
- CCSAP (centriole, cilia and spindle associated protein)
- CEP19 (centrosomal protein 19)
- CEP41 (centrosomal protein 41)
- CEP63 (centrosomal protein 63)
- CEP78 (centrosomal protein 78)
- CFAP100 (cilia and flagella associated protein 100)
- CFAP157 (cilia and flagella associated protein 157)
- CFAP20 (cilia and flagella associated protein 20)
- CFAP206 (cilia and flagella associated protein 206)
- CFAP263 (cilia and flagella associated protein 263)
- CIBAR2 (CBY1 interacting BAR domain containing 2)
- CPLANE2 (ciliogenesis and planar polarity effector complex subunit 2)
- DYNC2LI1 (dynein cytoplasmic 2 light intermediate chain 1)
- DZIP1 (DAZ interacting zinc finger protein 1)
- DZIP1L (DAZ interacting zinc finger protein 1 like)
- FBF1 (Fas binding factor 1)
- IFT140 (intraflagellar transport 140)
- IFT20 (intraflagellar transport 20)
- IFT54 (intraflagellar transport 54)
- IFT56 (intraflagellar transport 56)
- IFT88 (intraflagellar transport 88)
- NEDD1 (NEDD1 gamma-tubulin ring complex targeting factor)
- ODAD3 (outer dynein arm docking complex subunit 3)
- ODF2L (outer dense fiber of sperm tails 2 like)
- PCM1 (pericentriolar material 1)
- POC1A (POC1 centriolar protein A)
- POC1B (POC1 centriolar protein B)
- RTTN (rotatin)
- SAXO1 (stabilizer of axonemal microtubules 1)
- SSNA1 (SS nuclear autoantigen 1)
- SSX2IP (SSX family member 2 interacting protein)
- TAPT1 (transmembrane anterior posterior transformation 1)
- TBC1D31 (TBC1 domain family member 31)
- TOPORS (TOP1 binding arginine/serine rich protein, E3 ubiquitin ligase)

GO term: ciliary basal body
A membrane-tethered, short cylindrical array of microtubules and associated proteins found at the base of a eukaryotic cilium (also called flagellum) that is similar in structure to a centriole and derives from it. The cilium basal body is the site of assembly and remodeling of the cilium and serves as a nucleation site for axoneme growth. As well as anchoring the cilium, it is thought to provide a selective gateway regulating the entry of ciliary proteins and vesicles by intraflagellar transport.
Identifier: GO:0036064
Synonyms: cilial basal body; cilium basal body; kinetosome; microtubule basal body
Parent terms: is a microtubule organizing center; part of cilium
Child terms with annotated genes: kinociliary basal body (2)
